GO term: epithelial cell differentiation
Species: Canis lupus familiaris
Database: Gene Ontology annotations
Description: The process in which a relatively unspecialized cell acquires specialized features of an epithelial cell, any of the cells making up an epithelium.
Identifier: GO:0030855
Parent terms: is a cell differentiation; part of epithelium development
Child terms with annotated genes: epithelial cell development (64); columnar/cuboidal epithelial cell differentiation (23); epidermal cell differentiation (71); polarized epithelial cell differentiation (10); epithelial cell differentiation involved in kidney development (20); enteroendocrine cell differentiation (10); endothelial cell differentiation (36); Sertoli cell differentiation (3); granulosa cell differentiation (2); mesenchymal to epithelial transition (8); lung epithelial cell differentiation (2); mammary gland epithelial cell differentiation (7); epithelial cell differentiation involved in prostate gland development (1); lens fiber cell differentiation (11); hepatocyte differentiation (5); epithelial cell fate commitment (5)
Aspect: biological process
Evidence codes: IBA biological aspect of ancestor; IEA electronic annotation

Genes annotated directly (1):
- FAT4 (FAT atypical cadherin 4): involved in, IBA

Genes annotated directly: involved in, IBA; IEA (23):
- DLX3 (distal-less homeobox 3)
- GATA6 (GATA binding protein 6)
- KRT12 (keratin 12)
- KRT14 (keratin 14)
- KRT20 (keratin 20)
- KRT23 (keratin 23)
- KRT24 (keratin 24)
- KRT25 (keratin 25)
- KRT26 (keratin 26)
- KRT27 (keratin 27)
- KRT28 (keratin 28)
- KRT31 (keratin 31)
- KRT32 (keratin 32)
- KRT33B (keratin 33B)
- KRT34 (keratin 34)
- KRT35 (keratin 35)
- KRT37 (keratin 37)
- KRT38 (keratin 38)
- KRT39 (keratin 39)
- KRT40 (keratin 40)
- KRT41 (keratin 41)
- KRT9 (keratin 9)
- UPK2 (uroplakin 2)

Genes annotated directly: involved in, IEA (22):
ACTL8, ANXA4, BDH2, CDHR2, CDK1, CNN3, CPT1A, DNPH1, EPHA2, FN3K, HNRNPH3, KRT10, KRT36, LGALS3, PCNA, PGK1, SLC9A2, SULT1B1, TPP1, TST, UPK1B, VIL1

Further genes annotated to more specific terms (203):
A0A8I3N3D5, ACER1, ACTA2, ACVR1, AMOTL2, ANXA1, ASCL5, ATF4, BASP1, BFSP1, BMP4, BMPR2, CAMSAP3, CASP3, CBFA2T2, CCDC88C, CCNO, CD34, CDC42, CDH5, CDK6, CDX2, CEP152, CEP63, CHRD,
CLDN3, CLIC4, CLRN2, COL18A1, CSTA, CTNNB1, DACT2, DEUP1, DSG2, DSP, DSPP, E2F7, E2F8, EDN1, EDNRA, ENAM, ERBB4, ERCC2, ERCC3, EXPH5, EZR, F11R, F2RL1, FBN1, FOXB1,
FOXI3, FOXJ1, GATA3, GDNF, GREM1, GRXCR1, HDAC1, HEY2, HPSE, HSF4, ID2, IFT22, IFT27, IRF6, JAG1, JAG2, KCNMA1, KCNQ1, KCTD10, KDF1, KDM6B, KDR, KLF15, KRT1, KRT127,
KRT2, KRT3, KRT72, KRT73, KRT74, KRT75, KRT76, KRT77, KRT78, KRT80, KRT81, KRT82, KRT83, KRT84, KRT85, KRT86, KRT88, LATS1, LBH, LOC100683250, LUZP1, MAF, MAFB, MED1, MESP1,
MET, MNX1, MYADM, MYO1E, MYO3B, MYO6, MYO9A, NEUROG3, NF2, NFIB, NFKBIZ, NHERF1, NOTCH1, NOTCH2, NPHS1, NPPC, NPR2, NTF4, OPHN1, OPN3, OVOL1, OVOL2, OVOL3, PAX4, PAX6,
PCK1, PCK2, PDGFB, PDPK1, PDPN, PDX1, PDZD7, PECAM1, PERCC1, PI3, PKHD1, PKP1, PLEC, PLK4, PLS1, PNPLA1, PODXL, POF1B, POU2F3, PPP1R16B, PROX1, PSAP, PTPRO, RAB10, RAB13,
RAB25, RAP1A, RAP2C, RAPGEF2, RAPGEF3, RARA, RDX, RFX6, RHBDF2, RHOA, RILPL2, ROBO4, ROS1, SALL1, SCEL, SH3BP1, SIPA1L3, SIX2, SIX3, SLC39A2, SLC4A7, SMAD4, SMO, SOX11, SOX18,
SOX4, SOX9, SPINT2, STC1, STX2, SYNE4, TDRD7, TGFB1, TGM1, TJP1, TJP2, TJP3, TMEM132E, TMEM79, TMOD1, TPRN, TXNIP, UGCG, USH1C, VSIG1, WFDC2, WHRN, WNT11, WNT16, WNT5A,
YAP1, ZDHHC7, ZNF703
